Gene set: Biconcave vertebral bodies
Species: Homo sapiens
Database: Enrichr library DisGeNET
Set type: genes associated with a disease
Resource: https://www.disgenet.org

Genes (13):
AIP, COL1A1, USP8, FKBP10, CBS, IDUA, NOTCH2, GORAB, IFITM5, PYCR1, NOTCH3, SERPINF1, COL1A2
